Organism: Mus musculus
Source: Gene Ontology annotations
Aspect: biological process
Evidence codes: IBA biological aspect of ancestor; IMP mutant phenotype

Genes annotated directly (1):
- Pnp (purine-nucleoside phosphorylase): acts upstream of or within, IMP (occurs in urine) PMID:10859343 | involved in, IBA

GO term: guanosine catabolic process
The chemical reactions and pathways resulting in the breakdown of guanine, guanine riboside, a nucleoside with a wide species distribution.
Identifier: GO:0046115
Synonyms: guanosine breakdown; guanosine catabolism; guanosine degradation
Parent terms: is a guanosine metabolic process; is a guanosine-containing compound catabolic process
